C6orf48
Homo sapiens, miEAA, miRTarBase mature

microRNAs (7):
hsa-miR-3121-3p, hsa-miR-3617-5p, hsa-miR-410-3p, hsa-miR-4496, hsa-miR-568, hsa-miR-641, hsa-miR-643
